GO term: ISG15 activating enzyme activity
Species: Homo sapiens
Database: Gene Ontology annotations
Description: Catalysis of the activation of the small ubiquitin-related modifier ISG15, through the formation of an ATP-dependent high-energy thiolester bond.
Identifier: GO:0019782
Parent terms: is a ubiquitin-like modifier activating enzyme activity
Aspect: molecular function
Evidence codes: EXP inferred from experiment; IBA biological aspect of ancestor; IDA direct assay; IEA electronic annotation

Genes annotated directly (1):
- UBA7 (ubiquitin like modifier activating enzyme 7): enables, IDA PMID:16428300; EXP PMID:18583345; EXP PMID:19073728; IBA; 1 more
